Organism: Danio rerio
Source: ZFIN single-gene phenotypes, by affected structure or process
Aspect: zebrafish anatomy

Genes whose perturbation gives this phenotype (34):
- lpin1a (lipin 1a): (axon decreased length) AB + MO2-lpin1a ZDB-PUB-210120-2; (branchiness) AB + MO2-lpin1a ZDB-PUB-210120-2
- vwa1 (von Willebrand factor A domain containing 1): (axon truncated) vu19Tg + CRISPR5-vwa1 + CRISPR6-vwa1 ZDB-PUB-210210-6; (axon truncated) vu19Tg + MO2-vwa1 ZDB-PUB-210210-6
- surf1 (SURF1 cytochrome c oxidase assembly factor): (decreased amount) zf35Tg + MO1-surf1 ZDB-PUB-070907-25; (spatial pattern) zf35Tg + MO1-surf1 ZDB-PUB-070907-25; (axon decreased size) zf35Tg + MO1-surf1 ZDB-PUB-070907-25
- mecp2 (methyl CpG binding protein 2): (axon decreased branchiness) WT + MO4-mecp2 ZDB-PUB-170404-4; (axon morphology) WT + MO4-mecp2 ZDB-PUB-170404-4; (axon decreased branchiness) WT + MO3-mecp2 ZDB-PUB-170404-4; 1 more
- lepr (leptin receptor): (axon branchiness) WT + MO1-lepr ZDB-PUB-120802-10
- isl2a (ISL LIM homeobox 2a): (axon decreased amount) rw0Tg + MO1-isl2a ZDB-PUB-180622-43; (axon decreased amount) WT + MO1-isl2a ZDB-PUB-060508-15; (decreased amount) WT + MO1-isl2a ZDB-PUB-060508-15; 1 more
- mib1 (MIB E3 ubiquitin protein ligase 1): (axon decreased amount) mib1<hi904Tg> ZDB-PUB-101115-11; (amount) mib1<hi904Tg> ZDB-PUB-101115-11
- prdm1a (PR domain containing 1a, with ZNF domain): (defasciculated) prdm1a<m805/m805> ZDB-PUB-081001-16; (morphology) prdm1a<m805/m805> ZDB-PUB-081001-16
- glrx2 (glutaredoxin 2): (decreased amount) WT + MO1-glrx2 ZDB-PUB-111206-8
- disp1 (dispatched RND transporter family member 1): (axon absent) disp1<tf18b/tf18b> ZDB-PUB-970210-11; (cell body decreased amount) disp1<tf18b/tf18b> ZDB-PUB-970210-11
- smo (smoothened, frizzled class receptor): (absent) smo<hi1640Tg/hi1640Tg> ZDB-PUB-080826-21; (decreased amount) smo<hi229Tg> ZDB-PUB-010814-7; (decreased amount) smo<hi1640Tg> ZDB-PUB-010814-7; 2 more
- dctn1b (dynactin subunit 1b): (axon guidance process quality) dctn1b<ic3035/ic3035> ZDB-PUB-190922-3; (axon morphology) dctn1b<ic3035/ic3035> ZDB-PUB-190922-3
- nipa1 (NIPA magnesium transporter 1): (axon guidance process quality) ml2Tg + MO1-nipa1 ZDB-PUB-180808-5; (cell body mislocalised) ml2Tg + MO1-nipa1 ZDB-PUB-180808-5; (axon guidance process quality) WT + MO1-nipa1 ZDB-PUB-180808-5; 1 more
- gmds (GDP-mannose 4,6-dehydratase): (axon morphology) WT + MO2-gmds ZDB-PUB-101115-11; (decreased amount) WT + MO2-gmds ZDB-PUB-101115-11; (axon decreased amount) gmds<p31erb/p31erb> ZDB-PUB-101115-11; 3 more
- fignl1 (fidgetin like 1): (axon morphology) fignl1<sa22254/+> ZDB-PUB-190922-3; (axon absent) fignl1<sa22254/+> ZDB-PUB-190922-3; (axon defasciculated) WT + MO1-fignl1 ZDB-PUB-180315-3; 13 more
- kif1b (kinesin family member 1B): (axon absent) WT + MO3-kif1b ZDB-PUB-190922-3; (axon morphology) WT + MO3-kif1b ZDB-PUB-190922-3; (axon split) WT + MO3-kif1b ZDB-PUB-190922-3; 11 more
- foxh1 (forkhead box H1): (axon decreased amount) foxh1<ty68b/ty68b> ZDB-PUB-970210-11
- spast (spastin): (cell body mislocalised) ml2Tg + MO4-spast ZDB-PUB-180808-5; (axon guidance process quality) ml2Tg + MO3-spast ZDB-PUB-180808-5; (axon guidance process quality) spast<zf2203/zf2203> (TU) ZDB-PUB-180808-5; 4 more
- thsd7aa (thrombospondin, type I, domain containing 7Aa): (axon development process quality) s843Tg; vu504Tg + MO1-thsd7aa + MO2-thsd7aa ZDB-PUB-160804-9; (axon morphology) s843Tg; vu504Tg + MO1-thsd7aa + MO2-thsd7aa ZDB-PUB-160804-9
- isl1a (ISL LIM homeobox 1a): (axon decreased amount) WT + MO2-isl1a + MO3-isl1a ZDB-PUB-060508-15; (axon disorganized) WT + MO2-isl1a + MO3-isl1a ZDB-PUB-060508-15; (decreased amount) WT + MO2-isl1a + MO3-isl1a ZDB-PUB-060508-15
- cox5ab (cytochrome c oxidase subunit 5Ab): (axon decreased size) zf35Tg + MO1-cox5ab ZDB-PUB-070907-25; (decreased amount) zf35Tg + MO1-cox5ab ZDB-PUB-070907-25; (spatial pattern) zf35Tg + MO1-cox5ab ZDB-PUB-070907-25
- nkx6-1 (NK6 homeobox 1): (decreased amount) AB + MO1-nkx6.1 ZDB-PUB-041006-4
- appb (amyloid beta precursor protein b): (axon extension decreased process quality) rw0Tg + MO5-appb (AB) ZDB-PUB-130722-16
- atl1 (atlastin GTPase 1): (axon guidance process quality) WT + MO1-atl1 ZDB-PUB-180808-5; (axon mislocalised) WT + MO1-atl1 + MO2-atl1 + MO3-atl1 ZDB-PUB-101018-16
- gan (gigaxonin): (cell body absent) AB + MO1-gan ZDB-PUB-190911-9; (axon absent) AB + MO1-gan ZDB-PUB-190911-9; (decreased amount) gan<zf3428/zf3428> (AB) ZDB-PUB-190911-9; 10 more
- scn8aa (sodium channel, voltage gated, type VIII, alpha subunit a): (axon misrouted) WT + MO1-scn8aa ZDB-PUB-060906-18
- dla (deltaA): (irregular spatial pattern) dla<hi781Tg> ZDB-PUB-101115-11
- cox5aa (cytochrome c oxidase subunit 5Aa): (decreased amount) zf35Tg + MO1-cox5aa ZDB-PUB-070907-25; (axon decreased size) zf35Tg + MO1-cox5aa ZDB-PUB-070907-25; (spatial pattern) zf35Tg + MO1-cox5aa ZDB-PUB-070907-25
- dre-mir-26b (microRNA 26b): (decreased amount) zf35Tg + MO1-dre-mir-26b ZDB-PUB-120727-23
- gli2b (GLI family zinc finger 2b): (decreased amount) WT + MO1-gli2b ZDB-PUB-071210-37
- col15a1b (collagen, type XV, alpha 1b): (motor neuron axon guidance decreased process quality) AB/TU + MO2-col15a1b + MO3-col15a1b ZDB-PUB-160305-13
- gli1 (GLI family zinc finger 1): (axon misrouted) gli1<te370a/te370a> ZDB-PUB-990525-4
- noto (notochord homeobox): (anatomical region split) noto<n1/n1> ZDB-PUB-970812-3; (anatomical region discontinuous) noto<n1/n1> ZDB-PUB-970812-3; (axon morphology) noto<n1/n1> ZDB-PUB-970812-3
- lepa (leptin a): (axon branchiness) WT + MO2-lepa ZDB-PUB-120802-10

Phenotype: secondary motor neuron
Motor neurons that develop several hours later than primary motoneurons and sprout axons several hours after the primary motor growth cones have extended to the periphery.  They have smaller cell bodies and are located more ventrally and laterally in the spinal cord than primary motoneurons. Axons usually project directly out of the spinal cord with no apparent contact with the Mauthner axon and are positioned lateral to the Mauthner axon in their path to the ventral root.  Secondary motoneurons have smaller fields, which can overlap one another, and innervate many fewer muscle fibers than primary motoneurons.
Identifier: ZFA:0009247
Synonyms: secondary motoneuron
Parent terms: is a motor neuron; is a secondary neuron
